# Human papillomavirus 120 putative E2 protein (gene: E2)

Organism: Homo sapiens
Source: Enrichr library Virus-Host PPI P-HIPSTer 2020
Set type: human proteins that interact, or are predicted to interact, with a virus or viral protein
Resource: http://phipster.org/

Genes (54):
- APP (amyloid beta precursor protein)
- ARHGEF4 (Rho guanine nucleotide exchange factor 4)
- ATM (ATM serine/threonine kinase)
- B2M (beta-2-microglobulin)
- BAG3 (BAG cochaperone 3)
- BRCA1 (BRCA1 DNA repair associated)
- CD8A (CD8 subunit alpha)
- CDK2 (cyclin dependent kinase 2)
- CSNK2A1 (casein kinase 2 alpha 1)
- CTNNB1 (catenin beta 1)
- DIAPH1 (diaphanous related formin 1)
- DYNLL1 (dynein light chain LC8-type 1)
- EGFR (epidermal growth factor receptor)
- ELAVL1 (ELAV like RNA binding protein 1)
- ENAH (ENAH actin regulator)
- EP300 (EP300 lysine acetyltransferase)
- ESR1 (estrogen receptor 1)
- EVL (Enah/Vasp-like)
- EZR (ezrin)
- FASLG (Fas ligand)
- FN1 (fibronectin 1)
- GRB2 (growth factor receptor bound protein 2)
- GSK3B (glycogen synthase kinase 3 beta)
- HNRNPA0 (heterogeneous nuclear ribonucleoprotein A0)
- HNRNPA2B1 (heterogeneous nuclear ribonucleoprotein A2/B1)
- HNRNPA3 (heterogeneous nuclear ribonucleoprotein A3)
- HNRNPM (heterogeneous nuclear ribonucleoprotein M)
- HNRNPR (heterogeneous nuclear ribonucleoprotein R)
- HSP90AA1 (heat shock protein 90 alpha family class A member 1)
- LRRK2 (leucine rich repeat kinase 2)
- MSN (moesin)
- NUCLEOLIN (nucleolin multifunctional protein)
- PFAS (phosphoribosylformylglycinamidine synthase)
- RPL23 (ribosomal protein L23)
- SFN (stratifin)
- SFPQ (splicing factor proline and glutamine rich)
- SRC (SRC proto-oncogene, non-receptor tyrosine kinase)
- SRPK2 (SRSF protein kinase 2)
- SRSF3 (serine and arginine rich splicing factor 3)
- STAT1 (signal transducer and activator of transcription 1)
- STAT3 (signal transducer and activator of transcription 3)
- SUMO2 (small ubiquitin like modifier 2)
- TARS1 (threonyl-tRNA synthetase 1)
- TRIM28 (tripartite motif containing 28)
- TTN (titin)
- UBD (ubiquitin like modifier D)
- VARS1 (valyl-tRNA synthetase 1)
- VCAM1 (vascular cell adhesion molecule 1)
- YWHAB (tyrosine 3-monooxygenase/tryptophan 5-monooxygenase activation protein beta)
- YWHAE (tyrosine 3-monooxygenase/tryptophan 5-monooxygenase activation protein epsilon)
- YWHAG (tyrosine 3-monooxygenase/tryptophan 5-monooxygenase activation protein gamma)
- YWHAH (tyrosine 3-monooxygenase/tryptophan 5-monooxygenase activation protein eta)
- YWHAQ (tyrosine 3-monooxygenase/tryptophan 5-monooxygenase activation protein theta)
- YWHAZ (tyrosine 3-monooxygenase/tryptophan 5-monooxygenase activation protein zeta)
